Curated Gene Ontology annotations of one organism
Evidence codes: ISS sequence or structural similarity

mitochondrial inner membrane (cellular component, GO:0005743)
- MT-CYB (Cytochrome b): located in, ISS

Organism: Urocitellus washingtoni
